# regulation of cell aging (GO:0090342)

Organism: Danio rerio
Source: FishEnrichr library GO Biological Process GeneRIF Predicted zscore
Set type: genes predicted for the term from their co-expression with genes already linked to it

Genes (54):
- pes1 (pescadillo ribosomal biogenesis factor 1)
- ptbp1a (polypyrimidine tract binding protein 1a)
- cdk2 (cyclin dependent kinase 2)
- edem1 (ER degradation enhancing alpha-mannosidase like protein 1)
- mpeg1.1 (macrophage expressed 1, tandem duplicate 1)
- arf5 (ADP-ribosylation factor 5)
- cenpw (centromere protein W)
- cdk1 (cyclin dependent kinase 1)
- naa10 (N-alpha-acetyltransferase 10, NatA catalytic subuni)
- cdkn1ca (cyclin dependent kinase inhibitor 1Ca)
- ajuba (ajuba LIM protein)
- eif1axb (eukaryotic translation initiation factor 1A X-linked b)
- hars (histidyl-tRNA synthetase)
- sec13 (SEC13 homolog, nuclear pore and COPII coat complex component)
- cct2 (chaperonin containing TCP1, subunit 2 (beta))
- ssrp1a (structure specific recognition protein 1a)
- naca (nascent polypeptide associated complex subunit alpha)
- rab11a (RAB11a, member RAS oncogene family)
- glrx3 (glutaredoxin 3)
- ybx1 (Y box binding protein 1)
- dla (deltaA)
- pmm2 (phosphomannomutase 2)
- eif3ha (eukaryotic translation initiation factor 3, subunit H, a)
- utp25 (UTP25 small subunit processor component)
- tmsb4x (thymosin beta 4 X-linked)
- ak2 (adenylate kinase 2)
- rpl36 (ribosomal protein L36)
- pak2a (p21 protein (Cdc42/Rac)-activated kinase 2a)
- gpc4 (glypican 4)
- psmd10 (proteasome 26S subunit, non-ATPase 10)
- dpy30 (dpy-30 histone methyltransferase complex regulatory subunit)
- ifi30a (IFI30 lysosomal thiol reductase a)
- id1 (inhibitor of DNA binding 1, HLH protein)
- cnpy1 (canopy FGF signaling regulator 1)
- prim1 (DNA primase subunit 1)
- metap2b (methionyl aminopeptidase 2b)
- rpl22 (ribosomal protein L22)
- rpl5a (ribosomal protein L5a)
- snu13b (SNU13 homolog, small nuclear ribonucleoprotein b (U4/U6.U5))
- fbl (fibrillarin rRNA 2'-O-methyltransferase)
- rps19 (ribosomal protein S19)
- nme2b.1 (NME/NM23 nucleoside diphosphate kinase 2b, tandem duplicate 1)
- selenoh (selenoprotein H)
- mthfd1b (methylenetetrahydrofolate dehydrogenase (NADP+ dependent) 1b)
- tspan36 (tetraspanin 36)
- eif4ebp3l (eukaryotic translation initiation factor 4E binding protein 3, like)
- gar1 (GAR1 ribonucleoprotein)
- rpl3 (ribosomal protein L3)
- pcna (proliferating cell nuclear antigen)
- cd2ap (CD2 associated protein)
- aurkb (aurora kinase B)
- arf1 (ARF GTPase 1)
- rab1ab (RAB1A, member RAS oncogene family b)
- dhfr (dihydrofolate reductase)
